GOBP_TRANS_SYNAPTIC_SIGNALING_MODULATING_SYNAPTIC_TRANSMISSION
Mus musculus, MSigDB 2026.2.Mm, GO biological process

trans-synaptic signaling, modulating synaptic transmission

Exact source: GO:0099550

Members (29):
- Bdnf (brain derived neurotrophic factor)
- C1ql1 (complement component 1, q subcomponent-like 1)
- C1ql2 (complement component 1, q subcomponent-like 2)
- C1ql3 (C1q-like 3)
- C1ql4 (complement component 1, q subcomponent-like 4)
- C1qtnf3 (C1q and tumor necrosis factor related protein 3)
- Cbln1 (cerebellin 1 precursor protein)
- Cbln2 (cerebellin 2 precursor protein)
- Cbln3 (cerebellin 3 precursor protein)
- Cbln4 (cerebellin 4 precursor protein)
- Cnr2 (cannabinoid receptor 2)
- Cnrip1 (cannabinoid receptor interacting protein 1)
- Efnb3 (ephrin B3)
- F2r (coagulation factor II thrombin receptor)
- Faah (fatty acid amide hydrolase)
- Grid1 (glutamate receptor, ionotropic, delta 1)
- Grid2 (glutamate receptor, ionotropic, delta 2)
- Gucy1a1 (guanylate cyclase 1, soluble, alpha 1)
- Igsf21 (immunoglobulin superfamily, member 21)
- Neo1 (neogenin)
- Nptn (neuroplastin)
- Nrxn1 (neurexin I)
- Nrxn3 (neurexin III)
- Ntrk2 (neurotrophic tyrosine kinase, receptor, type 2)
- Pak1 (p21 (RAC1) activated kinase 1)
- Plat (plasminogen activator, tissue)
- Plg (plasminogen)
- Slitrk5 (SLIT and NTRK-like family, member 5)
- Syt4 (synaptotagmin IV)
